Phenotype: Endometriosis
Species: Homo sapiens
Database: Human Phenotype Ontology gene annotations
Description: The growth of endometrial tissue outside the uterus.
Identifier: HP:0030127
Parent terms: is a Abnormal female reproductive system physiology; is a Abnormal endometrium morphology

Genes with this phenotype in their diseases (2):
- THOC6 (THO complex subunit 6): THOC6-related developmental delay-microcephaly-facial dysmorphism syndrome (ORPHA:363444, occasional); THOC6-related developmental delay-microcephaly-facial dysmorphism syndrome (OMIM:613680, 1/4)
- HPS6 (HPS6 biogenesis of lysosomal organelles complex 2 subunit 3): Hermansky-Pudlak syndrome 6 (OMIM:614075, 1/4)
